Structure: I1 neuron
Species: Caenorhabditis elegans
Database: WormBase anatomy annotations
Description: Neuron class of two pharyngeal interneuron.
Identifier: WBbt:0003649
Parent terms: is a pharyngeal interneuron; part of metacorpus
Child terms with annotated genes: I1R (188); I1L (343)
Further genes annotated only to more specific terms: 342

Genes expressed here (1):
- glr-8 (Ionotropic glutamate receptor L-glutamate and glycine-binding domain-containing protein): WBPaper00060815
